GO term: lactate biosynthetic process
Species: Sus scrofa
Database: Gene Ontology annotations
Description: The chemical reactions and pathways resulting in the formation of lactate, the anion of lactic acid.
Identifier: GO:0019249
Synonyms: lactate anabolism; lactate biosynthesis; lactate formation; lactate synthesis
Parent terms: is a lactate metabolic process; is a monocarboxylic acid biosynthetic process
Aspect: biological process
Evidence codes: IMP mutant phenotype

Genes annotated directly (1):
- INS (insulin): involved in, IMP PMID:8069456
